Organism: Rattus norvegicus
Source: MSigDB C2, Enrichment Map gene sets
Note: members projected from human orthologs

Genes (8):
Gpx1, Tnf, Nfkb1, Gss, Gsr, Sod1, Xdh, Rela

Pathway: BIOCARTA_FREE_PATHWAY
